Disease: dilated cardiomyopathy 1BB
Species: Danio rerio
Database: Alliance of Genome Resources disease annotations
Description: A dilated cardiomyopathy that has material basis in mutation the DSG2 gene on chromosome 18q12.1.
Identifier: DOID:0110458
Synonyms: CMD1BB; familial isolated dilated cardiomyopathy
Parent terms: is a monogenic disease; is a dilated cardiomyopathy
Evidence codes: IEA electronic annotation

Associated genes (2):
- dsg2l (desmoglein 2 like): implicated via orthology, IEA based on DSG2 (Hsa)
- dsg2.1 (desmoglein 2, tandem duplicate 1): implicated via orthology, IEA based on DSG2 (Hsa)
